Relations of Homo sapiens ECD in curated interaction databases, through Pathway Commons

ECD interacts with AAR2 (IntAct/BioGRID) [PMID 26186194, 28514442, 28515276, 28561026, 33961781]; AGO4 (BioGRID) [PMID 33961781]; AHI1 (IntAct/BioGRID) [PMID 26638075]; ANAPC15 (IntAct/BioGRID) [PMID 26496610]; ATG16L1 (BioGRID) [PMID 37689310]; C9orf78 (BioGRID) [PMID 35241646, 35271311]; CCNF (BioGRID) [PMID 36114006]; CD2BP2 (BioGRID) [PMID 28561026]; CEP128 (IntAct/BioGRID) [PMID 26638075]; CEP19 (IntAct/BioGRID) [PMID 26638075]; CEP44 (IntAct/BioGRID) [PMID 26638075]; CEP63 (IntAct/BioGRID) [PMID 26638075]; CSNK2A1 (IntAct/BioGRID) [PMID 26711270]; CSNK2B (IntAct) [PMID 26711270]; CTNNA1 (BioGRID) [PMID 34079125, 37381005]; CUL3 (BioGRID) [PMID 35563538]; DISC1 (IntAct) [PMID 31413325]; DNAAF10 (BioGRID) [PMID 28561026]; DNAJC1 (BioGRID) [PMID 33957083]; DNAJC17 (BioGRID) [PMID 33957083]; DNAJC2 (BioGRID) [PMID 33957083]; DNAJC7 (BioGRID) [PMID 35271311]; DUSP16 (BioGRID) [PMID 33961781]; EAPP (IntAct/BioGRID) [PMID 26186194, 28514442, 28561026, 33961781]; EFTUD2 (BioGRID) [PMID 28515276, 28561026, 33961781, 35271311].
ECD interacts with EGLN3 (BioGRID) [PMID 26972000]; EWSR1 (IntAct/BioGRID) [PMID 20211142]; EZR (IntAct/BioGRID) [PMID 29568061]; FAS (BioGRID) [PMID 34917906]; GABRA1 (BioGRID) [PMID 36030824]; GBF1 (BioGRID) [PMID 31519766]; GCFC2 (BioGRID) [PMID 26186194]; GPBP1L1 (IntAct/BioGRID) [PMID 28514442, 33961781]; GPR156 (IntAct/BioGRID) [PMID 28514442, 33961781]; GRIA2 (IntAct/BioGRID) [PMID 26496610]; GSK3A (BioGRID) [PMID 36779422]; GSK3B (IntAct/BioGRID) [PMID 29568061, 36779422]; HNF4A (BIND) [PMID 14988562]; HNRNPF (BioGRID) [PMID 29706618]; HOOK1 (BioGRID) [PMID 28718761]; HOOK2 (IntAct) [PMID 34882091]; HSCB (IntAct/BioGRID) [PMID 28380382]; HSPA8 (IntAct/BioGRID) [PMID 29568061]; HULC (BioGRID) [PMID 32572027]; KBTBD4 (BioGRID) [PMID 33417871]; KIAA0753 (IntAct/BioGRID) [PMID 26638075]; KIAA1143 (IntAct/BioGRID) [PMID 28514442, 33961781]; LIPH (BioGRID) [PMID 26186194, 33961781]; LYPD4 (IntAct/BioGRID) [PMID 28514442]; MAPK6 (IntAct/BioGRID) [PMID 26972000].
ECD interacts with MED12 (IntAct/BioGRID) [PMID 26496610]; MED4 (IntAct/BioGRID) [PMID 25281560]; MYH7 (IntAct/BioGRID) [PMID 28514442, 33961781]; MYO1B (BioGRID) [PMID 35271311]; MYO9B (BioGRID) [PMID 35271311]; NAA40 (BioGRID) [PMID 33916271]; NCDN (IntAct/BioGRID) [PMID 28514442, 33961781]; NDN (IntAct/BioGRID) [PMID 32529326]; NONO (BioGRID) [PMID 28561026]; NPHP1 (IntAct/BioGRID) [PMID 26638075]; NR3C1 (BioGRID/HPRD) [PMID 9928932]; OASL (BioGRID) [PMID 33961781]; PARP1 (BioGRID) [PMID 28561026]; PCBP3 (BioGRID) [PMID 33961781]; PDK3 (IntAct/BioGRID) [PMID 26496610]; PHLPP1 (BioGRID) [PMID 33397691]; PIH1D1 (IntAct/BioGRID) [PMID 24656813, 26711270]; PINK1 (BioGRID) [PMID 31300519]; PNKD (IntAct/BioGRID) [PMID 26186194, 28514442]; POC1A (IntAct/BioGRID) [PMID 26638075]; POLR1A (BioGRID) [PMID 28561026]; POLR3G (BioGRID) [PMID 33961781]; PRKN (BioGRID) [PMID 35509820]; PRPF19 (BioGRID) [PMID 28561026]; PRPF8 (IntAct/BioGRID) [PMID 22939629, 26711270, 28514442, 28515276, 28561026, 33961781 and 2 more].
ECD interacts with PSEN2 (BioGRID) [PMID 21163940]; PSMB10 (BioGRID) [PMID 35271311]; PSMC3 (BioGRID) [PMID 22939629]; PSMC5 (BioGRID) [PMID 22939629]; PSMD1 (BioGRID) [PMID 22939629]; PSMD2 (BioGRID) [PMID 22939629]; PTGER3 (BioGRID) [PMID 26186194]; PTGES3 (BioGRID) [PMID 33961781, 35271311]; PTPN7 (BioGRID) [PMID 28675297]; RAB27A (IntAct/BioGRID) [PMID 30833792]; RB1 (IntAct) [PMID 26711270]; RBM38 (BioGRID) [PMID 33961781]; RIGI (BioGRID) [PMID 32513696]; RIPK4 (IntAct/BioGRID) [PMID 26972000]; RPAP3 (IntAct) [PMID 24656813]; RPGRIP1 (IntAct/BioGRID) [PMID 26638075]; RPS6KA2 (BioGRID) [PMID 31678930]; RPS9 (BioGRID) [PMID 33961781]; RUVBL1 (IntAct/BioGRID) [PMID 26711270, 33961781]; SART3 (BioGRID) [PMID 28561026]; SLC7A6OS (BioGRID) [PMID 28561026]; SMYD4 (BioGRID) [PMID 33961781]; SNRNP200 (IntAct/BioGRID) [PMID 28514442, 28561026, 33961781]; SNRNP40 (IntAct/BioGRID) [PMID 26186194, 28514442, 28561026, 33961781]; SNRPD2 (BioGRID) [PMID 35271311].
ECD interacts with SNRPF (BioGRID) [PMID 35271311]; SWSAP1 (IntAct) [PMID 31665741]; TET2 (BioGRID) [PMID 30404004]; TP53 (BioGRID) [PMID 23880345]; TPM3 (BioGRID) [PMID 33961781]; TRIM52 (BioGRID) [PMID 33961781]; TRIM67 (BioGRID) [PMID 36215168]; TSSC4 (IntAct/BioGRID) [PMID 26186194, 28514442, 28561026, 33961781]; TTC27 (BioGRID) [PMID 26472760, 33961781]; TXNIP (IntAct/BioGRID) [PMID 23880345]; VTI1B (IntAct/BioGRID) [PMID 26186194, 28514442, 33961781]; WDR83 (IntAct/BioGRID) [PMID 28514442, 33961781]; XPO1 (BioGRID) [PMID 26673895]; ZFP91 (BioGRID) [PMID 29706618]; ZNHIT2 (IntAct/BioGRID) [PMID 28514442, 28561026, 33961781]; ZSWIM7 (IntAct) [PMID 31665741].